Organism: Mus musculus
Source: Alliance of Genome Resources curated wild-type expression
Aspect: anatomical structure

Genes expressed here (13):
- Bmp5 (bone morphogenetic protein 5): (TS23, RNA in situ) PMID:7490098
- Bmp7 (bone morphogenetic protein 7): (TS23, RNA in situ) PMID:7490098
- Chrd (chordin): (TS23, RNA in situ) PMID:10767089
- Chrdl1 (chordin-like 1): (TS23, RNA in situ) PMID:11401399
- Corin (corin, serine peptidase): (TS23, RNA in situ) PMID:10329693
- Dip2a (disco interacting protein 2 homolog A): (TS23, knock-in reporter) PMID:26605542
- Esr1 (estrogen receptor 1 (alpha)): (TS26, immunohistochemistry) PMID:18513276; (TS25, immunohistochemistry) PMID:18513276
- Gdf5 (growth differentiation factor 5): (TS24, RNA in situ) PMID:14516672
- Papss2 (3'-phosphoadenosine 5'-phosphosulfate synthase 2): (TS24, RNA in situ) PMID:17436279
- Prrx1 (paired related homeobox 1): (TS23, RNA in situ) PMID:1360403; (TS24, immunohistochemistry) PMID:11747080
- Scx (scleraxis scleraxis bHLH transcription factor): (TS23, RNA in situ) PMID:12168674
- Trps1 (transcriptional repressor GATA binding 1): (TS24, RNA in situ) PMID:18054290; (TS24, RNA in situ) PMID:14516672; 1 more
- Zeb2 (zinc finger E-box binding homeobox 2): (TS25, RNA in situ) PMID:15006694

Further genes annotated to more specific terms (164):
Abtb2, Acot6, Aqp1, Asb4, Bcl9l, Bmp3, Brpf3, Btbd3, Caly, Camkv, Ccn2, Cdh13, Cdkl4, Cebpz, Cenps, Chad, Cit, Clca3a1, Clcn2, Cmtm5, Col10a1, Col19a1, Col27a1, Col2a1, Col4a6,
Col9a1, Copb1, Creb5, Crispld1, Cspg4, Cthrc1, Cytl1, Daam2, Dbx2, Disp1, E330013P04Rik, Efnb1, Egfr, Eme1, Emp3, Emx2, Enpp2, Epb41l1, Epha7, Erg, Esx1, Fat3, Fbln2, Fgfrl1, Fibin,
Fkbp9, Flnb, Fmod, Foxc2, Foxf2, Foxp2, Foxq1, Fry, Fsd2, Fzd9, Gale, Gli1, Gli3, Gm5648, Grin2a, Grin3a, H2-T22, Hand2, Haus4, Hes1, Hmga2, Hoxa13, Hs6st2, Hsd17b4, Ier5l,
Ihh, Irx1, Ism1, Itgb8, Itpr3, Jdp2, Jun, Kcnmb1, Kcnmb4, Klf2, Klk7, Lars1, Lmbrd2, Lpar4, Lrrtm1, Mapk8ip2, Marchf2, Matn3, Mef2c, Mettl22, Mia, Mir140, Mir292, Mir300, Mir34b,
Mir350, Mir434, Mir485, Mir770, Mn1, Mycl, Nans, Ncmap, Ndrg2, Nexmif, Nog, Osr1, P4ha3, Pamr1, Pcdh11x, Pcsk6, Pdzrn4, Peli2, Phf14, Plcg2, Plekhb1, Por, Pou3f3, Prickle1, Ptch1,
Pth1r, Rimklb, Robo1, Runx1, Runx2, Runx3, Scn5a, Scrg1, Serinc5, Serpine2, Slc27a1, Slc29a1, Slc35e3, Slc38a2, Slc44a1, Slc7a3, Smoc1, Sorbs2, Sox4, Spmip6, Stard3nl, Stat3, Sult1c2, Supt16, Tcam1,
Tcf7l2, Tgfbi, Tle2, Tmem50b, Tnmd, Tox, Trmt10c, Uhrf1, Wscd2, Wwp2, Zc3h18, Zc3h7a, Zfp469, Zim1

Structure: hindlimb phalanx
Identifier: EMAPA:32941
Parent terms: is a phalanx; is a foot bone; is a hindlimb long bone; part of hindlimb skeleton; part of hindlimb digit
Child terms with annotated genes: hindlimb digit 1 phalanx (117); hindlimb digit 2 phalanx (161); hindlimb digit 3 phalanx (163); hindlimb digit 4 phalanx (156); hindlimb digit 5 phalanx (115)
